silver ion transport
Candida tropicalis MYA-3404, Gene Ontology annotations

The directed movement of silver (Ag+) ions into, out of or within a cell, or between cells, by means of some agent such as a transporter or pore.

Identifier: GO:0015673
Synonyms: silver transport
Parent terms: is a transition metal ion transport
Aspect: biological process
Evidence codes: IEA electronic annotation

Genes annotated directly (1):
- CRP1 (Crp1p): acts upstream of or within, IEA
